# aminoacyltransferase activity

Organism: Dictyostelium discoideum
Source: Gene Ontology annotations
Aspect: molecular function
Evidence codes: IEA electronic annotation

Catalysis of the transfer of an amino-acyl group from one compound (donor) to another (acceptor).

Genes annotated directly (1):
- rad6 (ubiquitin-conjugating enzyme E2): enables, IEA

Further genes annotated to more specific terms (163):
amfr, anapc10, anapc11, anapc6, ate1, atg10, atg12, atg3, atg5, atg7, bre1, cblA-1, cblA-2, cnrK, culA, DDB_G0267718, DDB_G0268162, DDB_G0268504, DDB_G0268546, DDB_G0269486, DDB_G0269498, DDB_G0269704, DDB_G0270014, DDB_G0270130, DDB_G0270200,
DDB_G0270432, DDB_G0270568, DDB_G0271726, DDB_G0271956, DDB_G0272016, DDB_G0272196, DDB_G0272202, DDB_G0273381, DDB_G0273451, DDB_G0273573, DDB_G0273643, DDB_G0274195, DDB_G0274743, DDB_G0274829, DDB_G0274897, DDB_G0275005, DDB_G0275145, DDB_G0275171, DDB_G0275581, DDB_G0276047, DDB_G0276527, DDB_G0276793, DDB_G0276809, DDB_G0277053, DDB_G0277577,
DDB_G0278075, DDB_G0278501, DDB_G0278761, DDB_G0278859, DDB_G0278979, DDB_G0278981, DDB_G0279003, DDB_G0279231, DDB_G0279263, DDB_G0279589, DDB_G0280007, DDB_G0280089, DDB_G0280091, DDB_G0280347, DDB_G0280457, DDB_G0280603, DDB_G0281181, DDB_G0281183, DDB_G0281369, DDB_G0281595, DDB_G0281657, DDB_G0281679, DDB_G0281777, DDB_G0281833, DDB_G0281929,
DDB_G0282185, DDB_G0282391, DDB_G0282479, DDB_G0282947, DDB_G0283193, DDB_G0283425, DDB_G0283475, DDB_G0283667, DDB_G0283893, DDB_G0283939, DDB_G0283983, DDB_G0284325, DDB_G0284369, DDB_G0284853, DDB_G0285063, DDB_G0285333, DDB_G0285581, DDB_G0285705, DDB_G0285763, DDB_G0285797, DDB_G0285987, DDB_G0285989, DDB_G0286289, DDB_G0286511, DDB_G0286931,
DDB_G0287153, DDB_G0287171, DDB_G0287221, DDB_G0287799, DDB_G0287847, DDB_G0287859, DDB_G0288093, DDB_G0288345, DDB_G0288381, DDB_G0288453, DDB_G0288473, DDB_G0288683, DDB_G0288697, DDB_G0289043, DDB_G0289341, DDB_G0290025, DDB_G0290547, DDB_G0290629, DDB_G0290641, DDB_G0290971, DDB_G0291011, DDB_G0291187, DDB_G0291199, DDB_G0291612, DDB_G0292128,
DDB_G0292408, DDB_G0292642, DDB_G0292744, DDB_G0293132, DDB_G0293212, DDB_G0293300, DDB_G0294380, fbxA, maea, mip1-1, mip1-2, nosA, nosip, pARTg, pex10, pex2, pex4, ppil2, prp19, qpct, rad18, rbrA, rbx1, rnf10, rnf113,
rnf160, tipD, ubc9, ubcB, ube2c, ube2m, ube2n, ube2s, ube2w, ube3a, ubr7, ufc1, wdr24

Identifier: GO:0016755
Synonyms: transferase activity, transferring amino-acyl groups
Parent terms: is a acyltransferase activity
Child terms with annotated genes: arginyl-tRNA--protein transferase activity (1); glutaminyl-peptide cyclotransferase activity (1); glutathione gamma-glutamylcysteinyltransferase activity (1); ubiquitin-like protein transferase activity (161)
